# Cer(d18:0/22:1(13Z))

Organism: Homo sapiens
Source: Harmonizome dataset HMDB Metabolites of Enzymes
Set type: metabolite
Association: protein-metabolite associations by manual literature curation
Measurement: association by literature curation

Genes (64):
ABCA7, ACER1, ACER2, ASAH1, ASAH2, ASAH2B, B3GALT5, B3GNT5, CD1A, CD1B, CD1C, CD1D, CD1E, CERK, CERS1, CERS5, CERT1, CPTP, ENPP7, GALC, GBA1, GBA2, GBGT1, GLTP, GLTPD2,
GM2A, GPAA1, KLRB1, LBP, NPC2, NSMAF, PIGA, PIGB, PIGC, PIGF, PIGG, PIGH, PIGK, PIGL, PIGM, PIGN, PIGO, PIGP, PIGQ, PIGS, PIGT, PIGU, PIGV, PIGW, PIGX,
PIGY, PIGZ, PLEKHA8, PLEKHA8P1, SGMS1, SGMS2, SGPL1, SMPD1, SMPD2, SMPD3, SMPD4, SPHK1, UGCG, UGT8

Link: http://www.hmdb.ca/metabolites/HMDB11766
